# PD005971

Organism: Homo sapiens
Source: Probes & Drugs

Targets (8):
- CYP1A2 (cytochrome P450 family 1 subfamily A member 2): biochemical pActivity 4.9
- CYP2C19 (cytochrome P450 family 2 subfamily C member 19): biochemical pActivity 4.7
- CYP2C9 (cytochrome P450 family 2 subfamily C member 9): biochemical pActivity 4.55
- CYP2D6 (cytochrome P450 family 2 subfamily D member 6 (gene/pseudogene)): biochemical pActivity 4.65
- CYP3A4 (cytochrome P450 family 3 subfamily A member 4): biochemical pActivity 5.1
- FBXO3 (F-box protein 3): biochemical pActivity 5.35
- LMNA (lamin A/C): biochemical pActivity 6.1
- SARM1 (sterile alpha and TIR motif containing 1): biochemical pActivity 5.0
